aplasia involving forearm bones
Homo sapiens, Harmonizome dataset HPO Gene-Disease Associations

Link: http://compbio.charite.de/hpoweb/showterm?id=HP:0009822
Set type: phenotype
Association: gene-phenotype associations by mapping disease genes to disease phenotypes
Measurement: association by data aggregation

Genes (22):
FLNB, SEMA3E, SF3B4, FGFR3, ESCO2, TBX3, FGFR2, WNT7A, FANCC, FANCD2, MIPOL1, HOXD13, FANCB, ZIC3, CHD7, FGF10, LMBR1, FANCE, RBM8A, RECQL4, SALL4, FANCA
